positive regulation of Rac protein signal transduction (GO:0035022)
Rattus norvegicus, miEAA, GO Annotations indirect mature

microRNAs (2):
- rno-let-7a-5p
- rno-miR-30c-5p
